neuroendocrine carcinoma
Saccharomyces cerevisiae S288C, Alliance of Genome Resources disease annotations

A carcinoma that derives from neuroendocrine cells.

Identifier: DOID:1800
Synonyms: neuroendocrine carcinomas
Parent terms: is a neuroendocrine tumor; is a carcinoma
Child terms with annotated genes: lung small cell carcinoma (18)
Evidence codes: IEA electronic annotation

Associated genes (5):
- ENO1 (phosphopyruvate hydratase ENO1): marker via orthology, IEA based on ENO2 (Hsa)
- ENO2 (phosphopyruvate hydratase ENO2): marker via orthology, IEA based on ENO2 (Hsa)
- ERR1 (phosphopyruvate hydratase ERR1): marker via orthology, IEA based on ENO2 (Hsa)
- ERR2 (phosphopyruvate hydratase ERR2): marker via orthology, IEA based on ENO2 (Hsa)
- ERR3 (phosphopyruvate hydratase ERR3): marker via orthology, IEA based on ENO2 (Hsa)

Further genes annotated to more specific terms (18):
- CYC8 (transcription regulator CYC8)
- EFT1 (elongation factor 2)
- EFT2 (elongation factor 2)
- FKH1 (forkhead family transcription factor FKH1)
- MET12 (methylenetetrahydrofolate reductase (NAD(P)H) MET12)
- MET13 (methylenetetrahydrofolate reductase (NAD(P)H) MET13)
- MSN5 (karyopherin MSN5)
- RAD52 (recombinase RAD52)
- RSC1 (RSC subunit protein RSC1)
- RSC2 (Rsc2p)
- SSA1 (Hsp70 family ATPase SSA1)
- SSA2 (Hsp70 family chaperone SSA2)
- SSA3 (Hsp70 family ATPase SSA3)
- SSA4 (Hsp70 family chaperone SSA4)
- TEL1 (DNA-binding protein kinase TEL1)
- TOR1 (phosphatidylinositol kinase-related protein kinase TOR1)
- TOR2 (phosphatidylinositol kinase-related protein kinase TOR2)
- TSC11 (TORC2 complex subunit TSC11)
